Brachymorphism-Onychodysplasia-Dysphalangism Syndrome
Rattus norvegicus, Rat Genome Database disease ontology annotations

Identifier: DOID:9005572
Synonyms: BOD Syndrome
Parent terms: is a syndrome; is a Malformed Nails; is a Congenital Limb Deformities
Evidence codes: ISO sequence orthology

Genes annotated directly (1):
- Cdk11b (cyclin-dependent kinase 11B): ISO from ClinVar PMID:25741868
